GO term: nucleotide-sugar biosynthetic process
Species: Canis lupus familiaris
Database: Gene Ontology annotations
Description: The chemical reactions and pathways resulting in the formation of nucleotide-sugars, any nucleotide-carbohydrate in which the distal phosphoric residue of a nucleoside 5'-diphosphate is in glycosidic linkage with a monosaccharide or monosaccharide derivative.
Identifier: GO:0009226
Synonyms: nucleotide-sugar anabolism; nucleotide-sugar biosynthesis; nucleotide-sugar formation; nucleotide-sugar synthesis
Parent terms: is a nucleotide-sugar metabolic process; is a carbohydrate derivative biosynthetic process; is a nucleoside phosphate biosynthetic process
Child terms with annotated genes: UDP-N-acetylglucosamine biosynthetic process (9); CMP-N-acetylneuraminate biosynthetic process (2); UDP-glucuronate biosynthetic process (1); GDP-mannose biosynthetic process (6); UDP-D-xylose biosynthetic process (1); GDP-L-fucose biosynthetic process (5)
Aspect: biological process
Evidence codes: IEA electronic annotation

Genes annotated directly (1):
- GFUS (GDP-L-fucose synthase): involved in, IEA

Further genes annotated to more specific terms (23):
- UGDH (UDP-glucose 6-dehydrogenase)
- GMPPA (GDP-mannose pyrophosphorylase A)
- GNPNAT1 (glucosamine-phosphate N-acetyltransferase 1)
- GMDS (GDP-mannose 4,6-dehydratase)
- HK1 (hexokinase 1)
- LOC606974 (UDP-N-acetylhexosamine pyrophosphorylase-like protein 1)
- GFPT2 (glutamine-fructose-6-phosphate transaminase 2)
- LOC607011 (UDP-N-acetylhexosamine pyrophosphorylase-like protein 1)
- UAP1 (UDP-N-acetylglucosamine pyrophosphorylase 1)
- MPI (mannose phosphate isomerase)
- PGM3 (phosphoglucomutase 3)
- UXS1 (UDP-glucuronate decarboxylase 1)
- PMM2 (phosphomannomutase 2)
- NANS (N-acetylneuraminate synthase)
- GNPDA1 (glucosamine-6-phosphate deaminase 1)
- GNPDA2 (glucosamine-6-phosphate deaminase 2)
- GMPPB (GDP-mannose pyrophosphorylase B)
- CMAS (cytidine monophosphate N-acetylneuraminic acid synthetase)
- FCSK (fucose kinase)
- FPGT (fucose-1-phosphate guanylyltransferase)
- SLC35C1 (solute carrier family 35 member C1)
- GFPT1 (glutamine--fructose-6-phosphate transaminase 1)
- PMM1 (phosphomannomutase 1)
